# EPG5

Organism: Homo sapiens
Source: miEAA, miRTarBase mature

microRNAs (40):
- hsa-miR-204-3p
- hsa-miR-30b-3p
- hsa-miR-3178
- hsa-miR-3689b-3p
- hsa-miR-30c-5p
- hsa-miR-30e-5p
- hsa-miR-326
- hsa-miR-30b-5p
- hsa-miR-8485
- hsa-miR-149-3p
- hsa-miR-30d-5p
- hsa-miR-6779-5p
- hsa-miR-6780a-5p
- hsa-miR-4314
- hsa-miR-24-3p
- hsa-miR-610
- hsa-miR-383-3p
- hsa-miR-329-3p
- hsa-miR-4646-5p
- hsa-miR-889-3p
- hsa-miR-514a-5p
- hsa-miR-6883-5p
- hsa-miR-7106-5p
- hsa-miR-26a-5p
- hsa-miR-7977
- hsa-miR-1273h-5p
- hsa-miR-3689c
- hsa-miR-570-3p
- hsa-miR-3689a-3p
- hsa-miR-362-3p
- hsa-miR-330-5p
- hsa-miR-3192-5p
- hsa-miR-6799-5p
- hsa-miR-6089
- hsa-miR-6785-5p
- hsa-miR-4728-5p
- hsa-miR-619-5p
- hsa-miR-4284
- hsa-miR-30a-5p
- hsa-miR-6506-5p
